GO term: spermatid development
Species: Danio rerio
Database: Gene Ontology annotations
Description: The process whose specific outcome is the progression of a spermatid over time, from its formation to the mature structure.
Identifier: GO:0007286
Synonyms: spermatid cell development; spermiogenesis
Parent terms: is a germ cell development; part of spermatid differentiation
Child terms with annotated genes: acrosome assembly (4); spermatid nucleus differentiation (4); sperm individualization (1); sperm capacitation (4); sperm flagellum assembly (17); manchette assembly (1)
Aspect: biological process
Evidence codes: IBA biological aspect of ancestor; ISS sequence or structural similarity

Genes annotated directly: involved in, ISS (4):
- tdrd5 (tudor domain containing 5)
- pld6 (phospholipase D family, member 6)
- fxr1 (FMR1 autosomal homolog 1)
- piwil1 (piwi-like RNA-mediated gene silencing 1)

Genes annotated directly: involved in, IBA (4):
- adgb (androglobin)
- cdyl (chromodomain Y like)
- rfx2 (regulatory factor X, 2 (influences HLA class II expression))
- ttc21a (tetratricopeptide repeat domain 21A)

Further genes annotated to more specific terms (26):
- abhd2a (abhydrolase domain containing 2, acylglycerol lipase a)
- abhd2b (abhydrolase domain containing 2, acylglycerol lipase b)
- agfg1a (ArfGAP with FG repeats 1a)
- agfg1b (ArfGAP with FG repeats 1b)
- armc2 (armadillo repeat containing 2)
- ccdc136b (coiled-coil domain containing 136b)
- cep131 (centrosomal protein 131)
- cfap157 (cilia and flagella associated protein 157)
- cfap20 (cilia and flagella associated protein 20)
- cfap206 (cilia and flagella associated protein 206)
- cfap43 (cilia and flagella associated protein 43)
- cfap61 (cilia and flagella associated protein 61)
- cfap65 (cilia and flagella associated protein 65)
- dnah12 (dynein, axonemal, heavy chain 12)
- dnah3 (dynein axonemal heavy chain 3)
- drc9 (dynein regulatory complex subunit 9)
- dzip1 (DAZ interacting zinc finger protein 1)
- igf3 (insulin-like growth factor 3)
- meig1 (meiosis/spermiogenesis associated 1)
- rnf8 (ring finger protein 8, E3 ubiquitin protein ligase)
- ropn1l (rhophilin associated tail protein 1-like)
- slmapb (sarcolemma associated protein b)
- tpgs1 (tubulin polyglutamylase complex subunit 1)
- ttc12 (tetratricopeptide repeat domain 12)
- ttll1 (tubulin tyrosine ligase-like family, member 1)
- yif1b (Yip1 interacting factor homolog B (S. cerevisiae))
